Structure: MSppap
Species: Caenorhabditis elegans
Database: Alliance of Genome Resources curated wild-type expression
Description: embryonic cell
Identifier: WBbt:0006383
Parent terms: is a embryonic cell

Genes expressed here (4):
- med-1 (GATA-type domain-containing protein): (Nematoda Life Stage, in situ reporter) PMID:11463373
- elt-6 (Transcription factor elt-6): (Nematoda Life Stage, in situ reporter) PMID:11532911
- hlh-2 (Helix-loop-helix protein hlh-2): (Nematoda Life Stage, immunohistochemistry) PMID:9187144
- egl-18 (Putative transcription factor egl-18): (Nematoda Life Stage, in situ reporter) PMID:11532911
